Gene set: Heart-L2-Mesothelial
Species: Homo sapiens
Database: Enrichr library Azimuth 2023
Set type: marker genes of a cell type
Resource: https://azimuth.hubmapconsortium.org/

Genes (9):
C3, GFPT2, HAS1, KCNT2, PDZRN4, PRG4, RBFOX1, SLC39A8, WWC1
